HP_SELF_INJURIOUS_BEHAVIOR
Homo sapiens, MSigDB 2026.2.Hs, Human Phenotype Ontology

Self-injurious behavior. Self-aggression. []

Exact source: HP:0100716

Members (249):
ABCA12, ACBD6, ADA2, ADSL, AFG2A, AHDC1, AIPL1, ALDH5A1, ALG13, ALG14, ALMS1, AP1G1, AP1S2, ARX, ASL, ASPM, ASPNAT, ASXL3, ATG7, ATP1A1, ATP6V0A1, ATRX, AUH, BCL11A, BCOR,
BRD4, C12orf57, CABP4, CACNA1E, CAMK2G, CASK, CASZ1, CDC42BPB, CDH2, CDKL5, CEP104, CEP152, CEP290, CHD5, CHD7, CHD8, CHKA, CLCN3, CLCN4, CLTCL1, CNTNAP2, CRB1, CRBN, CREBBP, CRX,
CTNNB1, DCHS1, DHCR7, DMXL2, DNM1, DNM1L, DPAGT1, DPYD, EEF1A2, EHMT1, EIF4A2, ELFN1, ELP2, EP300, FAT4, FBXW11, FEM1B, FLVCR1, FMR1, FOXP1, GABBR2, GABRD, GAMT, GATAD2B, GDF6,
GJA5, GJA8, GJB2, GLS, GNAO1, GRIA1, GRIA2, GRIA3, GRIN1, GRM7, GUCY2D, H4C5, HDAC4, HDC, HECW2, HERC2, HNRNPH2, HPRT1, HSPG2, HTR2A, IFNG, IFT140, IKZF2, IMPDH1, INPP5E,
IQCB1, IQSEC2, KARS1, KAT5, KCNA1, KCNAB2, KCNJ13, KDM2B, KDM6B, KICS2, KIF15, KIF5C, KMT2C, KMT2E, KPTN, LARP7, LCA5, LGI1, LRAT, LRRC7, LUZP1, MADD, MAGEL2, MAOA, MAPK1,
MBD5, MGAT2, MKRN3, MMP23B, MSL2, MYT1L, NAA10, NAA80, NDE1, NDN, NDP, NDST1, NEUROD2, NEUROG1, NEXMIF, NFIX, NIPA1, NIPA2, NIPBL, NMNAT1, NPAP1, NRCAM, NTNG2, NTRK1, OCA2,
OCRL, ODC1, OPHN1, OTX2, PAH, PCYT1A, PDPN, PIDD1, PIGF, PIGP, PIGQ, PNKP, POGZ, PPFIA3, PPP2CA, PRDM16, PRKCZ, PRPH2, PWAR1, PWRN1, RAB32, RAI1, RBL2, RD3, RDH12,
RERE, RFX7, RHOBTB2, RLIM, RNU2-2, RNU4-2, RNU5B-1, RNU7-1, RPE65, RPGRIP1, RPL10, RPS6KA3, RTTN, SATB2, SCAF4, SCN1B, SCN2A, SETBP1, SHQ1, SIK1, SIM1, SKI, SLC1A4, SLC25A22, SLC32A1,
SLC6A17, SLC6A4, SLC6A8, SLITRK1, SMARCC2, SMG8, SNORD115-1, SNORD116-1, SNRPN, SOX5, SPATA7, SPEN, SPOP, SVBP, SYT1, TAF4, TAOK1, TBC1D23, TCF4, THOC2, TKT, TM2D3, TMCO1, TMEM147, TMEM231,
TREX1, TRIM8, TRIO, TSC1, TSC2, TTI1, TUBB4B, TUBG1, TULP1, UBAP2L, UBE2A, UBE4B, UGGT1, USP45, USP7, VAMP2, VPS13A, WAC, WASF1, WASHC4, WDR62, WDR83OS, YWHAZ, ZBTB20
